neutrophil chemotaxis
Homo sapiens, Harmonizome dataset GO Biological Process Annotations 2015

The directed movement of a neutrophil cell, the most numerous polymorphonuclear leukocyte found in the blood, in response to an external stimulus, usually an infection or wounding. (Gene Ontology, GO_0030593)

Link: http://amigo.geneontology.org/amigo/term/GO:0030593
Set type: biological process

Genes (43):
C5AR1, CCL2, CCL3, CKLF, CSF3R, CX3CL1, CXADR, CXCL3, CXCL8, CXCR2, EDN1, EDN2, EDN3, FCER1G, GBF1, IFNG, IL1B, ITGA1, ITGA9, ITGAM, ITGB2, JAML, LGALS3, NCKAP1L, PDE4B,
PDE4D, PIK3CD, PIK3CG, PIP5K1C, PLA2G1B, PREX1, PRKCA, S100A12, S100A8, S100A9, SAA1, SPP1, SYK, TGFB2, TREM1, VAV1, VAV3, XCL1
